GO term: cellular response to heat
Species: Caenorhabditis elegans
Database: Gene Ontology annotations
Description: Any process that results in a change in state or activity of a cell (in terms of movement, secretion, enzyme production, gene expression, etc.) as a result of a heat stimulus, a temperature stimulus above the optimal temperature for that organism.
Identifier: GO:0034605
Synonyms: cellular response to heat stress
Parent terms: is a response to heat; is a cellular response to stress
Child terms with annotated genes: mRNA export from nucleus in response to heat stress (1); cellular heat acclimation (1)
Aspect: biological process
Evidence codes: IBA biological aspect of ancestor; IDA direct assay; IMP mutant phenotype; NAS non-traceable author statement

Genes annotated directly (7):
- pqm-1 (Zinc finger transcription factor pqm-1): involved in, IMP PMID:29949773
- sma-9 (Transcription factor sma-9): acts upstream of or within, IMP PMID:25407930
- dnj-19 (DNaJ domain (prokaryotic heat shock protein)): involved in, IBA
- daf-16 (Forkhead box protein O): involved in, IDA PMID:11381260; IDA PMID:11747825; NAS PMID:16777605
- hsp-90 (Heat shock protein 90): involved in, IMP PMID:29949773; IBA
- dnj-12 (DNaJ domain (prokaryotic heat shock protein)): involved in, IBA
- sir-2.1 (NAD-dependent protein deacetylase sir-2.1): involved in, NAS PMID:16777605

Complexes and other annotated entities (1):
- daf-16-sir-2.1 complex: involved in, NAS PMID:16777605

Further genes annotated to more specific terms (2):
- hsb-1 (Heat shock factor-binding protein 1)
- npp-6 (NUP160 middle TPR domain-containing protein)
